# defense response to Gram-positive bacterium (GO:0050830)

Organism: Caenorhabditis elegans
Source: WormEnrichr library GO Biological Process 2018
Set type: genes annotated to a Gene Ontology biological process

Genes (60):
- clec-7 (C-type LECtin)
- lys-2 (Lysozyme-like protein 2)
- dkf-1 (Serine/threonine-protein kinase dkf-1)
- lys-1 (Lysozyme-like protein 1)
- drd-50 (ShKT domain-containing protein)
- spl-2 (sphinganine-1-phosphate aldolase)
- C50F4.8 (CPG4 domain-containing protein)
- ilys-3 (Invertebrate-type lysozyme 3)
- cyp-37B1 (Cytochrome P450)
- clec-82 (C-type lectin domain-containing protein)
- lec-8 (putative galaptin lec-8)
- clec-52 (C-type lectin domain-containing protein)
- clec-172 (C-type lectin domain-containing protein)
- spp-5 (Saposin B-type domain-containing protein)
- ilys-2 (Invertebrate-type lysozyme 2)
- dbl-1 (Protein dbl-1)
- thn-2 (Pathogenesis-related protein 5-like)
- hpx-2 (Heme peroxidase 2 light chain)
- dkf-2 (Serine/threonine-protein kinase dkf-2)
- clec-61 (VWFA domain-containing protein)
- sma-6 (Serine/threonine-protein kinase receptor sma-6)
- hlh-30 (Helix-loop-helix protein 30)
- lys-7 (Lysozyme-like protein 7)
- spp-2 (Saposin B-type domain-containing protein)
- lys-5 (Lysozyme-like protein 5)
- egl-30 (Guanine nucleotide-binding protein subunit alpha)
- spp-12 (Saposin B-type domain-containing protein)
- lgg-1 (Protein lgg-1)
- unc-32 (V-type proton ATPase 116 kDa subunit a 1)
- clec-71 (C-type lectin domain-containing protein)
- F43C11.7 (RING-type domain-containing protein)
- bar-1 (Beta-catenin/armadillo-related protein 1)
- clec-78 (C-type LECtin)
- plc-1 (1-phosphatidylinositol 4,5-bisphosphate phosphodiesterase epsilon-1;Phosphoinositide phospholipase C)
- nsy-1 (Mitogen-activated protein kinase kinase kinase nsy-1;mitogen-activated protein kinase kinase kinase)
- F53A9.8 (Zinc transporter Slc39a7)
- bli-3 (Dual oxidase 1)
- adh-1 (Alcohol dehydrogenase 1)
- gale-1 (UDP-glucose 4-epimerase)
- spp-1 (Saposin B-type domain-containing protein)
- R08F11.7 (Peroxidase)
- ftn-2 (Ferritin)
- clec-70 (C-type lectin domain-containing protein)
- spp-3 (Saposin B-type domain-containing protein)
- sek-1 (Dual specificity mitogen-activated protein kinase kinase sek-1)
- math-38 (MATH domain-containing protein)
- skpo-1 (Peroxidase skpo-1)
- pmk-1 (Mitogen-activated protein kinase pmk-1)
- abf-2 (Antibacterial factor-related peptide 2)
- pgp-5 (P-GlycoProtein related)
- irg-5 (CUB-like domain-containing protein)
- lgg-2 (Protein lgg;Protein lgg-2)
- clec-60 (VWFA domain-containing protein)
- clec-218 (C-type lectin domain-containing protein)
- daf-16 (Forkhead box protein O)
- mpk-1 (Mitogen-activated protein kinase mpk-1)
- lys-4 (LYSozyme)
- clc-1 (Claudin)
- clec-264 (C-type lectin domain-containing protein)
- atg-16.2 (Autophagic-related protein 16.2)
